Phenotype: Atrial septal dilatation
Species: Homo sapiens
Database: Human Phenotype Ontology gene annotations
Description: A bulging of the interatrial septum towards one side. In adults, atrial septal aneurysm can be defined as a protrusion of the aneurysm of >10 mm beyond the plane of the atrial septum as measured by transesophageal echocardiography.
Identifier: HP:0011995
Parent terms: is a Abnormal atrial septum morphology

Genes with this phenotype in their diseases (4):
- ATP6V0A2 (ATPase H+ transporting V0 subunit a2): Wrinkly skin syndrome (ORPHA:2834, frequent); wrinkly skin syndrome (OMIM:278250)
- COG1 (component of oligomeric golgi complex 1): COG1-CDG (ORPHA:263508, frequent)
- FLNA (filamin A): Melnick-Needles syndrome (OMIM:309350, 1/1)
- TBX5 (T-box transcription factor 5): Holt-Oram syndrome (OMIM:142900, 4/4)
